# immunoglobulin light chain amyloidosis

Organism: Xenopus tropicalis
Source: Alliance of Genome Resources disease annotations
Evidence codes: IEA electronic annotation

An amyloidosis that is characterized by misfolded and aggregated amyloidogenic immunoglobulin light chains produced by marrow clonal plasma cells.

Associated genes (4):
- LOC100489735 (matrix metalloproteinase-18): marker via orthology, IEA based on MMP3 (Hsa)
- LOC100491214 (matrix metalloproteinase-18): marker via orthology, IEA based on MMP3 (Hsa)
- mmp1 (matrix metallopeptidase 1): marker via orthology, IEA based on MMP1 (Hsa)
- mmp2 (matrix metallopeptidase 2): marker via orthology, IEA based on MMP2 (Hsa)

Identifier: DOID:0080933
Synonyms: AL amyloidosis; light chain amyloidosis; Primary AL amyloidosis; primary amyloid; Primary Amyloidosis; Primary systemic AL amyloidosis
Parent terms: is a heart disease; is a liver disease; is a kidney disease; is a inherited metabolic disorder; is a amyloidoma; is a amyloidosis
